Disease: Usher syndrome type 2
Species: Homo sapiens
Database: Orphanet rare diseases and associated genes
Description: A rare ciliopathy characterized by congenital moderate-to-severe deafness, retinitis pigmentosa developing in the first or second decade, and normal vestibular function. Congenital bilateral sensorineural hearing loss is mild to moderate in the low frequencies and severe to profound in the higher frequencies. Additional manifestations include night blindness, constricted visual field (tunnel vision), and later on decreased visual acuity sometimes ending with bare light perception.
Identifier: ORPHA:231178
Parent terms: is a Usher syndrome

Associated genes (5):
- WHRN (whirlin): disease-causing germline mutation(s), PMID:20301515
- PDZD7 (PDZ domain containing 7): modifying germline mutation, PMID:20440071
- ADGRV1 (adhesion G protein-coupled receptor V1): disease-causing germline mutation(s), PMID:20301515
- USH2A (usherin): disease-causing germline mutation(s), PMID:20301515
- MYO7A (myosin VIIA): disease-causing germline mutation(s), PMID:24831256
